Organism: Rattus norvegicus
Source: Gene Ontology annotations
Aspect: biological process
Evidence codes: IBA biological aspect of ancestor; ISO sequence orthology; ISS sequence or structural similarity

Genes annotated directly (4):
- Bmp4 (bone morphogenetic protein 4): involved in, ISS; ISO
- Rorc (RAR-related orphan receptor C): involved in, ISO
- Jak3 (Janus kinase 3): involved in, ISS; ISO
- Ptcra (pre T-cell antigen receptor alpha): acts upstream of or within, ISO | involved in, IBA

Genes annotated directly: acts upstream of or within, ISO (6):
- Efna1 (ephrin A1)
- Hif1a (hypoxia inducible factor 1 subunit alpha)
- Rag1 (recombination activating 1)
- Blm (BLM RecQ like helicase)
- Vhl (von Hippel-Lindau tumor suppressor)
- Ada (adenosine deaminase)

GO term: negative regulation of thymocyte apoptotic process
Any process that stops, prevents, or reduces the frequency, rate or extent of thymocyte death by apoptotic process.
Identifier: GO:0070244
Synonyms: down regulation of thymocyte apoptosis; down-regulation of thymocyte apoptosis; downregulation of thymocyte apoptosis
Parent terms: is a negative regulation of T cell apoptotic process; is a regulation of thymocyte apoptotic process
Regulates: negatively regulates thymocyte apoptotic process
